# methemoglobinemia

Organism: Rattus norvegicus
Source: Rat Genome Database disease ontology annotations
Evidence codes: ISO sequence orthology

The presence of methemoglobin in the blood, resulting in cyanosis. A small amount of methemoglobin is present in the blood normally, but injury or toxic agents convert a larger proportion of hemoglobin into methemoglobin, which does not function reversibly as an oxygen carrier. Methemoglobinemia may be due to a defect in the enzyme NADH methemoglobin reductase (an autosomal recessive trait) or to an abnormality in hemoglobin M (an autosomal dominant trait). (Dorland, 27th ed)

Genes annotated directly (6):
- Cyb5a (cytochrome b5 type A): ISO PMID:2107882
- Hba-a1 (hemoglobin alpha, adult chain 1): ISO from CTD PMID:3026948
- Cyp1a2 (cytochrome P450, family 1, subfamily a, polypeptide 2): ISO from CTD PMID:12030840
- Gstm1 (glutathione S-transferase mu 1): susceptibility, ISO PMID:20562208
- Hbb-b1 (hemoglobin, beta adult major chain): ISO from CTD PMID:15929117; ISO from ClinVar PMID:25741868
- Cyb5r3 (cytochrome b5 reductase 3): ISO PMID:11295830; ISO from CTD PMID:16469290; ISO from ClinVar PMID:25741868

Identifier: DOID:10783
Synonyms: methemoglobinemias
Parent terms: is a hemoglobinopathy
Child terms with annotated genes: methemoglobinemia and ambiguous genitalia (1); Methemoglobinemia, Beta-Globin Type (1); Methemoglobinemia, Alpha-Globin Type (1); NADH Cytochrome B5 Reductase Deficiency (1); Congenital Methemoglobinemia (2)
